GO term: glutamate-tRNA(Gln) ligase activity
Species: Gallus gallus
Database: Gene Ontology annotations
Description: Catalysis of the reaction: tRNA(Glx) + L-glutamate + ATP = glutamyl-tRNA(Glx) + diphosphate + AMP.
Identifier: GO:0050561
Synonyms: glutamate-tRNAGln ligase activity
Parent terms: is a aminoacyl-tRNA ligase activity
Aspect: molecular function
Evidence codes: IEA electronic annotation; ISS sequence or structural similarity

Genes annotated directly (1):
- EARS2 (glutamyl-tRNA synthetase 2, mitochondrial): enables, IEA; ISS
